mitral valve disease
Mus musculus, Rat Genome Database disease ontology annotations

Identifier: DOID:61
Synonyms: chronic rheumatic mitral valve; disease of mitral valve; Mitral RH valve dis.; rheumatic disease of mitral valve; Rheumatic mitral insufficiency; rheumatic mitral valve changes
Parent terms: is a heart valve disease
Child terms with annotated genes: mitral valve insufficiency (27); mitral valve stenosis (5); mitral valve prolapse (38)
Evidence codes: IAGP association of genotype and phenotype; ISO sequence orthology

Genes annotated directly (3):
- Ift88 (intraflagellar transport 88): IAGP from MouseDO
- Mthfr (methylenetetrahydrofolate reductase): susceptibility, ISO PMID:26813460
- Ace (angiotensin I converting enzyme): susceptibility, ISO PMID:14765837

Further genes annotated to more specific terms (62):
- Abca4 (ATP-binding cassette, sub-family A member 4)
- Agt (angiotensinogen)
- Arvcf (armadillo repeat gene deleted in velocardiofacial syndrome)
- Cftr (CF transmembrane conductance regulator)
- Chd7 (chromodomain helicase DNA binding protein 7)
- Col2a1 (collagen, type II, alpha 1)
- Col5a1 (collagen, type V, alpha 1)
- Creld1 (cysteine-rich with EGF-like domains 1)
- Dchs1 (dachsous cadherin related 1)
- Des (desmin)
- Dnah11 (dynein, axonemal, heavy chain 11)
- Dysf (dysferlin)
- Dzip1 (DAZ interacting protein 1)
- Ecel1 (endothelin converting enzyme-like 1)
- Ep300 (E1A binding protein p300)
- Fbn1 (fibrillin 1)
- Fbn2 (fibrillin 2)
- Flna (filamin, alpha)
- H2-M2 (histocompatibility 2, M region locus 2)
- H2-Q4 (histocompatibility 2, Q region locus 4)
- Hcfc1 (host cell factor C1)
- Hnf1a (HNF1 homeobox A)
- Idua (iduronidase, alpha-L)
- Il10 (interleukin 10)
- Kcne1 (potassium voltage-gated channel, Isk-related subfamily, member 1)
- Kif1a (kinesin family member 1A)
- Krt12 (keratin 12)
- Lmcd1 (LIM and cysteine-rich domains 1)
- Ltbp3 (latent transforming growth factor beta binding protein 3)
- Map3k7 (mitogen-activated protein kinase kinase kinase 7)
- Mecom (MDS1 and EVI1 complex locus)
- Mecp2 (methyl CpG binding protein 2)
- Med12 (mediator complex subunit 12)
- Mks1 (MKS transition zone complex subunit 1)
- Myh7 (myosin, heavy polypeptide 7, cardiac muscle, beta)
- Nf1 (neurofibromin 1)
- Nkx2-5 (NK2 homeobox 5)
- Nsun2 (NOL1/NOP2/Sun domain family member 2)
- Pkd1 (polycystin 1, transient receptor potential channel interacting)
- Plau (plasminogen activator, urokinase)
- Poc5 (POC5 centriolar protein)
- Prkaca (protein kinase, cAMP dependent, catalytic, alpha)
- Rab5c (RAB5C, member RAS oncogene family)
- Rbm20 (RNA binding motif protein 20)
- Rps6ka3 (ribosomal protein S6 kinase A3)
- Sall1 (spalt like transcription factor 1)
- Sh3pxd2b (SH3 and PX domains 2B)
- Slc17a5 (solute carrier family 17 (anion/sugar transporter), member 5)
- Slc39a13 (solute carrier family 39 (metal ion transporter), member 13)
- Sos1 (SOS Ras/Rac guanine nucleotide exchange factor 1)
- Surf1 (surfeit gene 1)
- Tab2 (TGF-beta activated kinase 1/MAP3K7 binding protein 2)
- Tcf12 (transcription factor 12)
- Tgfb2 (transforming growth factor, beta 2)
- Tgfb3 (transforming growth factor, beta 3)
- Tgfbr1 (transforming growth factor, beta receptor I)
- Tgfbr2 (transforming growth factor, beta receptor II)
- Tnxb (tenascin XB)
- Trps1 (transcriptional repressor GATA binding 1)
- Tsc2 (TSC complex subunit 2)
- Tshr (thyroid stimulating hormone receptor)
- Ttn (titin)
